L-selenocysteine biosynthetic process
Mus musculus, Gene Ontology annotations

The chemical reactions and pathways resulting in the formation of L-selenocysteine, an essential component of glutathione peroxidase and some other proteins.

Identifier: GO:0016260
Synonyms: selenocysteine anabolism; selenocysteine biosynthesis; selenocysteine formation; selenocysteine synthesis
Parent terms: is a amino acid biosynthetic process; is a modified amino acid biosynthetic process; is a proteinogenic amino acid biosynthetic process
Aspect: biological process
Evidence codes: IBA biological aspect of ancestor; IDA direct assay; IEA electronic annotation; IMP mutant phenotype; ISO sequence orthology; ISS sequence or structural similarity

Genes annotated directly (2):
- Sephs1 (selenophosphate synthetase 1): involved in, ISS; IBA; IEA; ISO
- Sephs2 (selenophosphate synthetase 2): acts upstream of or within, IMP PMID:17346238 | involved in, IDA PMID:17194211; IBA; IEA; ISO
